ZNF664 (zinc finger protein 664)
Homo sapiens, ChEA3 tissue library, other lower GI

Content: genes co-expressed with the factor in samples of this tissue

Co-expressed genes (300):
TWF1, CPOX, PDCD6IP, PLPP6, C2CD5, RAB14, PHF10, PUM2, MARCHF5, PPP4R3B, HNRNPH2, CNOT6, CD46, CREBZF, UBA5, PNRC2, UBP1, PRDM10, TM9SF2, FAM111A, PPP3R1, PAIP1, G3BP2, KCTD3, EGLN1,
DYNC1LI2, HNRNPK, FAM8A1, KCTD9, FAR1, SRP9, LANCL1, DDX3X, PPP4R3A, SMIM15, PAXBP1, UBL3, SRSF1, ARF6, FMR1, RAB1A, ABCB10, SLC25A46, ZC3H7A, ETV3, FBXO11, PRPF39, UBA3, UBQLN1, RCOR3,
DLD, CDKN1B, CD164, MINPP1, CMTR2, PPTC7, YES1, MBTD1, GRSF1, ZNF700, SACM1L, TTC13, CH17-258A22.4, RAB6A, PPM1A, CGGBP1, VPS36, RNF11, CHUK, YWHAZ, ZMYND11, CD2AP, SLC35A1, NUDT12, SRSF6,
GABPA, TMEM87B, RAB10, SLC25A24, ELF1, SUCLA2, YTHDC2, ITGA6, GDI2, IPO8, ORMDL1, MIS12, SHLD2, LEMD3, DDHD2, FBXW2, AZIN1, AGL, TRAPPC13, GMCL1, CPNE3, CLDN12, PPP3CB, LMBRD1, FASTKD1,
VAMP7, MIER3, NFYA, STT3B, BTBD1, FAM20B, TOMM70, PPP2R2A, MICU2, PICALM, STXBP3, TMEM181, PCMTD2, SYPL1, FMO4, ABCD3, TMED2, MSL1, CNOT8, AK3, API5, RABGGTB, DCLRE1A, SOS1, MARCHF6,
EIF2A, CASP3, MTM1, PDCD4, NDFIP1, PAFAH1B1, FOXJ3, HS2ST1, OSBPL11, LIG4, SLC35B3, MAT2A, DPP8, SCOC, SCARB2, UBE2J1, FBXO3, SCYL2, FNBP1L, LAMTOR3, POLR2B, OPA1, ZDHHC6, UBE2D3, WDR26,
ZFP91, DCK, CDK8, SLC25A36, PABIR2, WAC, PON2, VAPA, MYSM1, IREB2, FBXL3, UBTD2, USP12, TRMT1L, AGPS, IPO7, ZDHHC20, TMX3, USO1, SAP30L, KLHL12, TNKS2, NPEPPS, ZNF655, NRAS,
IGIP, RRAS2, INTS6L, EFR3A, INSIG2, AP1AR, PLRG1, ZMPSTE24, TAF5, GOLGA8N, CCNJ, ZXDB, SLC30A9, FEM1C, ACTR2, CTSO, LYSET, ABHD17B, ATL2, TMED7, NAPEPLD, ZBTB26, IMPACT, ZNF146, RNF139,
ARL15, BMI1, MTFR1, PRKAA1, HP1BP3, SLC25A40, PTBP3, HMGN1, UBE4A, CMPK1, ZNF770, STARD4, SEPTIN2, HNRNPU, PAX6, SLC71A2, DESI2, ZBTB33, ZNF12, NDUFA5, CDC50A, HNRNPH3, IQCB1, TRAPPC8, ARMCX3,
GPD2, ZBTB2, ELMOD2, DLAT, SNX7, AP5M1, RB1, AP1G1, MMUT, PAN3, FAM76B, HNRNPA3, CALM2, ATAD1, ZFP62, EIF5, TMEM123, UBE2G1, RBM27, RPRD1A, CANX, ZDHHC23, LGALSL, ZNF182, CCDC47,
SLC35A5, DLG1, CUL3, CLDND1, HSPE1-MOB4, PJA2, VPS26A, SRSF10, CAPZA1, ZNF24, UHMK1, YAP1, DDX17, ZNF33A, TTC14, ZNRF2, MFSD8, FASTKD3, NXT2, TENT2, RAP1A, BNIP2, ZNF204P, SNX14, PPP1CB,
HNRNPA2B1, PLEKHF2, C5orf15, ZC3H11A, EIF3E, ZBTB1, ZBTB18, SEL1L, DCAF17, PITPNB, NAA30, RBM18, TBK1, RCHY1, ITM2B, ZRANB2, SMARCA5, SUPT7L, PCMTD1, TIAL1, ABI1, CUL2, KDM1B, RAD23B, DCUN1D4
